spinal cord oligodendrocyte cell fate specification
Danio rerio, ZFIN single-gene phenotypes, by affected structure or process

The process in which a cell becomes capable of differentiating autonomously into an oligodendrocyte in an environment that is neutral with respect to the developmental pathway.

Identifier: GO:0021530
Parent terms: is a oligodendrocyte cell fate specification; part of spinal cord oligodendrocyte cell differentiation
Aspect: biological process

Genes whose perturbation gives this phenotype (2):
- fzd8a (frizzled class receptor 8a): (disrupted) vu12Tg + MO1-fzd8a ZDB-PUB-081022-30
- nkx2.2a (NK2 homeobox 2a): (process quality) vu234Tg + MO4-nkx2.2a ZDB-PUB-110110-1
